# apba2

Organism: Homo sapiens
Source: Harmonizome dataset GeneRIF Biological Term Annotations
Set type: biological term
Association: gene-biological term associations from literature-supported statements describing functions of genes
Measurement: association by literature curation

amyloid beta (A4) precursor protein-binding, family A, member 2. The protein encoded by this gene is a member of the X11 protein family. It is a neuronal adapter protein that interacts with the Alzheimer's disease amyloid precursor protein (APP). It stabilizes APP and inhibits production of proteolytic APP fragments including the A beta peptide that is deposited in the brains of Alzheimer's disease patients. This gene product is believed to be involved in signal transduction processes. It is also regarded as a putative vesicular trafficking protein in the brain that can form a complex with the potential to couple synaptic vesicle exocytosis to neuronal cell adhesion. Multiple transcript variants encoding different isoforms have been found for this gene. [provided by RefSeq, Jul 2008] (NCBI Entrez Gene Database, 321)

Genes (2):
APBA2, NRXN1
